Organism: Saccharomyces cerevisiae
Source: YeastEnrichr library GO Biological Process 2018
Set type: genes annotated to a Gene Ontology biological process

Genes (18):
- DST1 (transcription elongation factor DST1)
- RET1 (DNA-directed RNA polymerase III core subunit RET1)
- RPB10 (DNA-directed RNA polymerase core subunit RPB10)
- RPB5 (DNA-directed RNA polymerase core subunit RPB5)
- RPB8 (DNA-directed RNA polymerase core subunit RPB8)
- RPC10 (DNA-directed RNA polymerase core subunit RPC10)
- RPC11 (DNA-directed RNA polymerase III core subunit RPC11)
- RPC17 (DNA-directed RNA polymerase III subunit RPC17)
- RPC19 (DNA-directed RNA polymerase core subunit RPC19)
- RPC25 (DNA-directed RNA polymerase III subunit RPC25)
- RPC31 (DNA-directed RNA polymerase III subunit C31)
- RPC34 (DNA-directed RNA polymerase III subunit C34)
- RPC37 (DNA-directed RNA polymerase III subunit C37)
- RPC40 (DNA-directed RNA polymerase core subunit RPC40)
- RPC53 (DNA-directed RNA polymerase III subunit C53)
- RPC82 (DNA-directed RNA polymerase III subunit C82)
- RPO26 (DNA-directed RNA polymerase core subunit RPO26)
- RPO31 (DNA-directed RNA polymerase III core subunit RPO31)

Gene set: tRNA transcription (GO:0009304)
